Organism: Mus musculus
Source: Mouse Genome Informatics, Mammalian Phenotype annotations of single-gene genotypes

Genes whose perturbation gives this phenotype (2):
- Bmp4 (bone morphogenetic protein 4): Bmp4<tm1Blh>/Bmp4<+> PMID:11722794
- Crybb2 (crystallin, beta B2): Crybb2<tm1Itl>/Crybb2<tm1Itl> PMID:18719080

Phenotype: anterior cortical cataract
a lens opacity, frequently punctate, affecting the anterior pole of the lens cortex in which spokes or wedges progressively extend from the outside of the lens towards the center
Identifier: MP:0010256
Synonyms: anterior cortical cataracts; anterior cortical opacity; anterior peripheral cataracts
Parent terms: is a cortical cataract
